# latency

Organism: Homo sapiens
Source: Harmonizome dataset GeneRIF Biological Term Annotations
Set type: biological term
Association: gene-biological term associations from literature-supported statements describing functions of genes
Measurement: association by literature curation

Genes (107):
- ABCC1 (ATP binding cassette subfamily C member 1 (ABCC1 blood group))
- ADAMTS13 (ADAM metallopeptidase with thrombospondin type 1 motif 13)
- AKAP9 (A-kinase anchoring protein 9)
- ANG (angiogenin)
- ANK3 (ankyrin 3)
- ANKK1 (ankyrin repeat and kinase domain containing 1)
- ANPEP (alanyl aminopeptidase, membrane)
- APOE (apolipoprotein E)
- ARL2BP (ARF like GTPase 2 binding protein)
- ATM (ATM serine/threonine kinase)
- ATRX (ATRX chromatin remodeler)
- BRAF (B-Raf proto-oncogene, serine/threonine kinase)
- BRD2 (bromodomain containing 2)
- CACNA1I (calcium voltage-gated channel subunit alpha1 I)
- CCNT1 (cyclin T1)
- CD14 (CD14 molecule)
- CD209 (CD209 molecule)
- CEBPB (CCAAT enhancer binding protein beta)
- COMT (catechol-O-methyltransferase)
- CREB1 (cAMP responsive element binding protein 1)
- CRTC2 (CREB regulated transcription coactivator 2)
- CTCF (CCCTC-binding factor)
- DAXX (death domain associated protein)
- DDX1 (DEAD-box helicase 1)
- DDX3X (DEAD-box helicase 3 X-linked)
- DICER1 (dicer 1, ribonuclease III)
- DNMT1 (DNA methyltransferase 1)
- DNMT3B (DNA methyltransferase 3 beta)
- DRD2 (dopamine receptor D2)
- DRD4 (dopamine receptor D4)
- DROSHA (drosha ribonuclease III)
- EGR1 (early growth response 1)
- EHMT1 (euchromatic histone lysine methyltransferase 1)
- ELL2 (elongation factor for RNA polymerase II 2)
- FCGR2A (Fc gamma receptor IIa)
- FLT3 (fms related receptor tyrosine kinase 3)
- FOS (Fos proto-oncogene, AP-1 transcription factor subunit)
- GJB1 (gap junction protein beta 1)
- GTF2H4 (general transcription factor IIH subunit 4)
- GZMM (granzyme M)
- H2AX (H2A.X variant histone)
- H3-4 (H3.4 histone, cluster member)
- HOXA9 (homeobox A9)
- HSP90AA1 (heat shock protein 90 alpha family class A member 1)
- HSPA5 (heat shock protein family A (Hsp70) member 5)
- HTR1A (5-hydroxytryptamine receptor 1A)
- HTR1B (5-hydroxytryptamine receptor 1B)
- IFI16 (interferon gamma inducible protein 16)
- IKBKE (inhibitor of nuclear factor kappa B kinase subunit epsilon)
- IKZF1 (IKAROS family zinc finger 1)
- IL4 (interleukin 4)
- IRF1 (interferon regulatory factor 1)
- IRF4 (interferon regulatory factor 4)
- IRF7 (interferon regulatory factor 7)
- JDP2 (Jun dimerization protein 2)
- JUN (Jun proto-oncogene, AP-1 transcription factor subunit)
- KDM1A (lysine demethylase 1A)
- LARP7 (La ribonucleoprotein 7, transcriptional regulator)
- LBP (lipopolysaccharide binding protein)
- LRRK2 (leucine rich repeat kinase 2)
- MEIS1 (Meis homeobox 1)
- MIR1258 (microRNA 1258)
- MIR133B (microRNA 133b)
- MIR138-1 (microRNA 138-1)
- MIR190A (microRNA 190a)
- MIR429 (microRNA 429)
- MIRLET7A1 (microRNA let-7a-1)
- MYC (MYC proto-oncogene, bHLH transcription factor)
- MYD88 (MYD88 innate immune signal transduction adaptor)
- NELFE (negative elongation factor complex member E)
- NFKB1 (nuclear factor kappa B subunit 1)
- NPM1 (nucleophosmin 1)
- NSMF (NMDA receptor synaptonuclear signaling and neuronal migration factor)
- OPRM1 (opioid receptor mu 1)
- OXTR (oxytocin receptor)
- PAX5 (paired box 5)
- PIM1 (Pim-1 proto-oncogene, serine/threonine kinase)
- PLCG1 (phospholipase C gamma 1)
- POLR2A (RNA polymerase II subunit A)
- POU2F2 (POU class 2 homeobox 2)
- PRL (prolactin)
- PSMB8 (proteasome 20S subunit beta 8)
- PSME3 (proteasome activator subunit 3)
- RB1 (RB transcriptional corepressor 1)
- RBL2 (RB transcriptional corepressor like 2)
- RBPJ (recombination signal binding protein for immunoglobulin kappa J region)
- REST (RE1 silencing transcription factor)
- SCT (secretin)
- SERPINE1 (serpin family E member 1)
- SIRT1 (sirtuin 1)
- SLC6A3 (solute carrier family 6 member 3)
- SLC6A4 (solute carrier family 6 member 4)
- SOD1 (superoxide dismutase 1)
- SP1 (Sp1 transcription factor)
- STAT1 (signal transducer and activator of transcription 1)
- STAT2 (signal transducer and activator of transcription 2)
- STAT3 (signal transducer and activator of transcription 3)
- STAT6 (signal transducer and activator of transcription 6)
- STK11 (serine/threonine kinase 11)
- SUV39H1 (SUV39H1 histone lysine methyltransferase)
- TGFB1 (transforming growth factor beta 1)
- TNFAIP3 (TNF alpha induced protein 3)
- TP53 (tumor protein p53)
- TRIM28 (tripartite motif containing 28)
- XIAP (X-linked inhibitor of apoptosis)
- XRCC5 (X-ray repair cross complementing 5)
- ZC3HAV1 (zinc finger CCCH-type containing, antiviral 1)
